microRNA set: RP11-177C12.1
Species: Homo sapiens
Database: miEAA, NPInter mature

microRNAs (10):
hsa-miR-103a-2-5p hsa-miR-15b-5p hsa-miR-195-3p hsa-miR-497-3p hsa-miR-503-3p hsa-miR-371a-3p hsa-miR-6835-3p hsa-miR-532-3p hsa-miR-16-1-3p hsa-miR-424-5p
